Organism: Homo sapiens
Source: CellMarker 2.0
Tissue: Blood
Condition: Unspecified Epithelial Ovarian Cancer

Marker genes (3):
- CD33 (CD33 molecule): review (PMID 31354741)
- ITGAM (integrin subunit alpha M): review (PMID 31354741)
- CD34 (CD34 molecule): review (PMID 31354741)

Cell type: Myeloid derived suppressor cell (MDSC), Blood, Unspecified Epithelial Ovarian Cancer
Cell Ontology: CL:0000889
Papers: A Call for Epidemiological Research on Myeloid-Derived Suppressor Cells in Ovarian Cancer: A Review of the Existing Immunological Evidence and Suggestions for Moving Forward. Frontiers in immunology 2019 (PMID 31354741)
